microRNA set: epinephrine secretion (GO:0048242)
Species: Homo sapiens
Database: miEAA, GO Annotations indirect mature

microRNAs (1):
- hsa-miR-335-5p
